vinblastine pharmacodynamics pathway
Rattus norvegicus, Rat Genome Database Pathway Ontology annotations

The pathway of vinblastine-target interaction and of the biochemical or physiological responses to drug. The drug interacts with tubulin and disrupts microtubules function, particularly those at the mitotic spindle. Genetic variations can cause differences in the response of the organism to the drug.

Identifier: PW:0001678
Parent terms: is a vinblastine drug pathway
Evidence codes: ISO sequence orthology

Genes annotated directly: ISO from SMPDB (11):
Cyp3a2, Ralbp1, Tuba1b, Abcc10, Cdkn1a, Tubb1, Abcc2, Tp53, Abcc1, Abcc3, Abcb1a
